# Chlorphenoxamine H1-Antihistamine Action

Organism: Mus musculus
Source: PathWhiz, Enrichment Map gene sets
Note: members projected from human orthologs

Genes (8):
Prkcb, Gnb1, Gnaq, Plcb1, Hrh1, Nfkb1, Itpr1, Gng2

Identifier: PW059836
